# presynaptic endocytic zone

Organism: Gallus gallus
Source: Gene Ontology annotations
Aspect: cellular component
Evidence codes: IEA electronic annotation

A specialized region of the plasma membrane and underlying cytoplasm which surround the the active zone, into which synaptic vesicle membranes are recycled following exocytosis. It is especially enriched in endocytic proteins following intense activity.

Genes annotated directly (3):
- MYO6 (myosin VI): is active in, IEA
- ITSN1 (intersectin 1): is active in, IEA
- PACSIN1 (protein kinase C and casein kinase substrate in neurons 1): is active in, IEA

Further genes annotated to more specific terms (5):
CLTC DNAJC6 PICALM PICALML SNAP91

Identifier: GO:0098833
Parent terms: is a cellular anatomical structure; part of presynapse
Child terms with annotated genes: presynaptic endocytic zone membrane (5)
